Organism: Rattus norvegicus
Source: miEAA, miRBase Seed family mature

microRNAs (2):
rno-miR-672-5p, rno-miR-377-5p

microRNA set: GAGGUUG
